GO term: protein transport into membrane raft
Species: Gallus gallus
Database: Gene Ontology annotations
Description: The directed movement of a protein into a membrane raft. Membrane rafts are small (10-200 nm), heterogeneous, highly dynamic, sterol- and sphingolipid-enriched membrane domains that compartmentalize cellular processes.
Identifier: GO:0032596
Synonyms: protein translocation into membrane raft; protein transport into lipid raft
Parent terms: is a protein transport within lipid bilayer; is a establishment of protein localization to membrane; is a protein localization to membrane raft
Aspect: biological process
Evidence codes: IEA electronic annotation

Genes annotated directly (1):
- RFTN1 (raftlin, lipid raft linker 1): involved in, IEA
